Pathway: Caffeine Metabolism
Species: Rattus norvegicus
Database: SMPDB, Enrichment Map gene sets
Identifier: SMP0000028
Note: members projected from human orthologs

Genes (6):
- Xdh (xanthine dehydrogenase)
- Cyp2a3 (cytochrome P450, family 2, subfamily a, polypeptide 3)
- Cyp1a2 (cytochrome P450, family 1, subfamily a, polypeptide 2)
- Cyp2e1 (cytochrome P450, family 2, subfamily e, polypeptide 1)
- Nat1 (N-acetyltransferase 1)
- Cyp2c11 (cytochrome P450, subfamily 2, polypeptide 11)
